Organism: Homo sapiens
Source: Harmonizome dataset Reactome Pathways 2024
Set type: pathway
Association: protein-pathway associations from curated pathways
Measurement: association by literature curation

Genes (61):
BMP1, CD151, COL10A1, COL11A1, COL11A2, COL12A1, COL14A1, COL15A1, COL17A1, COL18A1, COL1A1, COL1A2, COL24A1, COL27A1, COL2A1, COL3A1, COL4A1, COL4A2, COL4A3, COL4A4, COL4A5, COL4A6, COL5A1, COL5A2, COL5A3,
COL6A1, COL6A2, COL6A3, COL6A5, COL6A6, COL7A1, COL8A1, COL8A2, COL9A1, COL9A2, COL9A3, CTSB, CTSL, CTSS, CTSV, DST, ITGA6, ITGB4, LAMA3, LAMB3, LAMC2, LOX, LOXL1, LOXL2, LOXL3,
LOXL4, MMP13, MMP20, MMP3, MMP7, MMP9, PCOLCE, PLEC, PXDN, TLL1, TLL2

Set: Assembly of collagen fibrils and other multimeric structures
Link: https://reactome.org/PathwayBrowser/#/R-HSA-2022090
